Organism: Homo sapiens
Source: ChEA3, GTEx co-expression library
Content: the 300 genes whose expression follows the factor's most closely across GTEx samples

Co-expressed genes (300):
DSG3, A2ML1, KLK13, ADH7, GBP6, DSG1-AS1, KRT13, ZNF185, RAET1L, UGT1A7, MUC21, TMPRSS11A, TPRXL, PAX9, TGM1, CSTA, TTC22, SACK1A, DSC2, KRT4, TXNDC17, GJB2, MPZL2, PITX1, SERPINB13,
PPL, NMU, TMPRSS11BNL, SPRR3, BARX2, VSIG10L, S100A14, EHF, CAPN14, LINC00330, S100A16, FABP5, RHCG, OTOP3, SMAGP, GPR78, SPRR1A, TRIM16, RABGGTA, CLCA2, TMPRSS11E, EPHA1, IL1RN, RAET1E, ANXA1,
FUT6, MAB21L4, MALL, SPINK5, CYSRT1, ZDHHC13, ESPL1, FGFBP1, TMPRSS4, CIMAP2, CRYBG2, FAM135A, TMPRSS11D, CAPN1, FUT3, ECM1, TMPRSS11B, SERPINB3, SPRR2A, PRSS27, ABTB3, TTLL12, CLCA3P, SAMD9, EVPLL,
TACSTD2, RAB10, CSTB, EDAR, TXN, GSTP1, TMEM40, LINC01269, TTC9, CRYBG1, S100A2, EPGN, DYNAP, EPIST, GRHL3, NIBAN2, EPHA2, ENDOU, LINC01873, RIPK4, TMEM184A, KLK10, TMOD3, KRT16P3, RAB25,
USH1G, NAA20, GIPC1, ERO1A, MAL2, LINC00958, TMPRSS11F, FABP12, CRNN, VPS4B, EMP1, RNF223, TGM3, CRABP2, PTK6, KLK12, PRSS22, LPAR5, SACK1H, PADI1, MAL, MAB21L3, FALEC, LY6D, PGM2,
AQP3, PROM2, LINC02178, PPP4R1, CNFN, C6orf132, CYP4F29P, ZBTB7C, HES2, THSD4, KRT15, CDCP1, FAM110C, SERPINB2, MEAK7, SPRR1B, THOC3, SOX15, S100A8, IL36A, SCEL, CD164L2, LINC02487, SIM2, LYPD2,
PRRG4, SLC7A1, PLD2, FTLP10, GJB6, CBR3, CALML3, KRT78, PYM1, ADGRF1, KRT6A, TBX6, GPR15LG, BMAL2, RAET1G, MAST4, IQANK1, EVPL, SPRR2D, N4BP3, FMO9P, TMPRSS11GP, ALDH3A1, CPNE3, FBXW10B,
ZNF562, SOWAHC, TUBA1C, P2RY1, NHERF1, GPR87, DMRTA2, CLINT1, SERPINB1, GNA15, C1orf116, CLCA4, S100A10, CSTF2, RELCH, LAD1, SFN, SLK, KRT5, PRDM1, FAABTP, EPS8L1, LINC02323, NLRX1, RHOD,
TP53I3, PLEKHM1, TICRR, GRHL1, TMEM79, CYP4F35P, EYA2, ZNF860, PHACTR4, OR7E14P, CDKN2B, MGST2, ACOX3, SPINK7, RHBDL2, NFE2L2, USP6NL, ESRP2, RHOV, CASTOR1, SAMD5, TPRG1, SCRIB, ANKRD20A11P, CRCT1,
GID8, C19orf33, ARF6, DHRS1, DAPP1, SPINT1, IVL, IGSF3, GDPD3, RCOR1, ANAPC7, LYPD3, LINC02538, ZSWIM4, CLIC3, SEMA4B, KLK8, NPEPPS, RASAL1, IGFL1, EPS8L2, NCCRP1, GOLGA2P7, DTX2, NECTIN1,
PPP2R2A, C15orf62, RNF225, KLK11, RAB27B, HOXB1, FAM3D, DUOXA1, SULT2B1, FUT2, SRD5A1, ZDHHC5, RAB11A, SNX31, ABHD17C, SOWAHB, PKP3, CD9, MIR205HG, IL12A-AS1, GSDMC, ZNF426, KRT6C, CCDC120, DIAPH2-AS1,
LPAR6, MREG, RNF222, TWF1, RAP2B, PLEKHN1, RALA, SERPINB4, PIGN, PLEKHA7, INCENP, CEACAM6, METAP1, LINC00536, STX19, ESRP1, TP53AIP1, NIPAL1, ZNF823, EIF6, KLF5, SLC25A43, KRT6B, GOLPH3L, LRATD2

Transcription factor: MSGN1 (mesogenin 1)
